Organism: Mus musculus
Source: singleCellBase
Tissue: Intestine

Markers, PMID 31900405 (1):
Mttp

Markers, PMID 31900405 (2):
- Agr2 (anterior gradient 2)
- Retnlb (resistin like beta)

Markers, PMID 31900405 (2):
- Myo1a (myosin IA)
- Vil1 (villin 1)

Markers, PMID 31900405 (1):
- Mttp (microsomal triglyceride transfer protein)

Markers, PMID 31900405 (2):
- Fabp6 (fatty acid binding protein 6)
- Tmigd1 (transmembrane and immunoglobulin domain containing 1)

Markers, PMID 31900405 (2):
- Apoa4 (apolipoprotein A-IV)
- Fabp2 (fatty acid binding protein 2, intestinal)

Markers, PMID 31019299 (1):
Apoc3

Markers, PMID 31442404 (5):
Apoa1, Fabp6, Mep1b, Reg3b, Reg3g

Markers, PMID 33029001 (4):
Alpi, Apoa1, Apoa4, Fabp1

Cell type: Enterocytes, Intestine
Subtypes: Enterocyte immature; Enterocyte immature proximal; Enterocyte mature; Enterocyte mature distal; Enterocyte mature proximal; Enterocyte cells
Papers: Single-cell RNA sequencing analysis reveals alginate oligosaccharides preventing chemotherapy-induced mucositis | Self-organization and symmetry breaking in intestinal organoid development | Ketone body signaling mediates intestinal stem cell homeostasis and adaptation to diet | Phenotypic landscape of intestinal organoid regeneration
